Organism: Homo sapiens
Source: DIANA-TarBase v9

Targets supported by HITS-CLIP (64):
- SLC30A1 (solute carrier family 30 member 1)
- FRMD6 (FERM domain containing 6)
- CHD9 (chromodomain helicase DNA binding protein 9)
- MYCBP2 (MYC binding protein 2)
- TANC1 (tetratricopeptide repeat, ankyrin repeat and coiled-coil containing 1)
- OSBPL8 (oxysterol binding protein like 8)
- NEK6 (NIMA related kinase 6)
- DHX40 (DEAH-box helicase 40)
- PIK3R3 (phosphoinositide-3-kinase regulatory subunit 3)
- PRPF38B (pre-mRNA processing factor 38B)
- RAC1 (Rac family small GTPase 1)
- XPO6 (exportin 6)
- TGFB2 (transforming growth factor beta 2)
- NR2F2 (nuclear receptor subfamily 2 group F member 2)
- PLEKHA5 (pleckstrin homology domain containing A5)
- TAOK1 (TAO kinase 1)
- TES (testin LIM domain protein)
- BTF3L4 (basic transcription factor 3 like 4)
- OLA1 (Obg like ATPase 1)
- NKAIN2 (sodium/potassium transporting ATPase interacting 2)
- HERPUD2 (HERPUD family member 2)
- GPD2 (glycerol-3-phosphate dehydrogenase 2)
- YIPF4 (Yip1 domain family member 4)
- NUCKS1 (nuclear casein kinase and cyclin dependent kinase substrate 1)
- PTCD3 (pentatricopeptide repeat domain 3)
- GLCE (glucuronic acid epimerase)
- DNMT1 (DNA methyltransferase 1)
- IRF2BP2 (interferon regulatory factor 2 binding protein 2)
- CHD2 (chromodomain helicase DNA binding protein 2)
- DLC1 (DLC1 Rho GTPase activating protein)
- VWA8 (von Willebrand factor A domain containing 8)
- UBE2G1 (ubiquitin conjugating enzyme E2 G1)
- CD47 (CD47 molecule)
- CCDC71L (coiled-coil domain containing 71 like)
- ZDHHC20 (zDHHC palmitoyltransferase 20)
- SOX9 (SRY-box transcription factor 9)
- AAAS (aladin WD repeat nucleoporin)
- PTPN12 (protein tyrosine phosphatase non-receptor type 12)
- MYH10 (myosin heavy chain 10)
- PRTG (protogenin)
- PCNX1 (pecanex 1)
- MED24 (mediator complex subunit 24)
- EZR (ezrin)
- DZIP3 (DAZ interacting zinc finger protein 3)
- KLF3 (KLF transcription factor 3)
- PRKCB (protein kinase C beta)
- ADNP2 (ADNP homeobox 2)
- ATAD5 (ATPase family AAA domain containing 5)
- DSP (desmoplakin)
- VTA1 (vesicle trafficking 1)
- GTF2A1 (general transcription factor IIA subunit 1)
- PLRG1 (pleiotropic regulator 1)
- ARHGEF18 (Rho/Rac guanine nucleotide exchange factor 18)
- ZC3H6 (zinc finger CCCH-type containing 6)
- LRP6 (LDL receptor related protein 6)
- BIRC6 (baculoviral IAP repeat containing 6)
- PITPNA (phosphatidylinositol transfer protein alpha)
- PHC2 (polyhomeotic homolog 2)
- YWHAG (tyrosine 3-monooxygenase/tryptophan 5-monooxygenase activation protein gamma)
- PHF2 (PHD finger protein 2)
- ECPAS (Ecm29 proteasome adaptor and scaffold)
- SCYL2 (SCY1 like pseudokinase 2)
- ANKRD28 (ankyrin repeat domain 28)
- CNEP1R1 (CTD nuclear envelope phosphatase 1 regulatory subunit 1)

Targets supported by HITS-CLIP, PAR-CLIP (31):
AFF4, ATP2B1, CAPZB, CCNG1, CLTC, DICER1, EIF4G1, ETS1, FEM1C, FNDC3B, GMFB, HIVEP1, HNRNPH3, LTA4H, MED23, NFE2L2, NSD1, QKI, RBBP6, RBFOX2, RBM47, RFX3, RPS6, SENP1, SETD5,
SRPK2, STAT3, SUZ12, TM9SF3, TOP2B, UBE2B

Targets supported by PAR-CLIP (548):
TNRC6B, POU2F1, CACNB4, CDYL, CAMK2N2, TMEM181, RPRD1A, YLPM1, ZZEF1, ATG101, CAMTA1, TMEM167B, ZYG11B, LRP1, CPT2, CD2AP, MTFR1, UBE2V2, KPNA6, OAS2, ITGAV, TTL, UNC119B, CNIH4, HSPA13,
TET3, SDC1, XPO7, ATP6AP1, ANKIB1, LATS2, SMAD5, USP34, CTDSPL2, OGFR, NUFIP2, PKM, IPO9, LAPTM4B, SETD2, OGT, PALM2AKAP2, SF1, ATP2A2, TRAF7, CAPRIN1, NAP1L1, EMC3, QSER1, CRKL,
METAP2, DROSHA, SEC24D, STMN1, PHF8, WDFY1, PALLD, TNK2, NDFIP2, ZFHX3, KDELR2, DTYMK, FN1, OTUD1, DAZAP1, CDK12, CFL1, EIF2AK1, PMS1, HIP1, PSMB6, RBM17, LAMP2, HELZ, SLC39A14,
TP53BP1, EXOC5, KMT2E, AGPAT1, TMEM97, NBPF15, RAB8B, CFAP20, ALG12, ANLN, LBR, TMEM123, TRIB1, NAA30, MET, ODC1, FLNC, YY1, AKIRIN1, P3H1, PTCH1, MED15, PURA, VMP1, NXPE3,
TMEM258, PPP6C, DDX56, YAP1, NOLC1, SYNCRIP, SLC39A1, GPR83, FASTKD4, FAT1, WASL, ATP5F1A, ZBTB41, HSP90AA1, EP300, NANOS1, WEE1, PURB, SLC71A1, CD164, TNRC6C, ERGIC3, KMT2C, RMC1, INTS4,
CDCA2, RGS1, DLST, ABHD2, C1QBP, TRRAP, ADCY6, PPP4R3B, SEC16A, PFKFB3, LMAN1, SLC38A2, DIAPH1, MATR3, HERC1, RNF138, SERTAD2, NDRG1, DDI2, CCT3, UBN2, YTHDF1, DEDD, AKT2, ESYT2,
ARF3, CASC3, EMC2, CBFB, CIAO2A, ARIH1, SLC30A7, ZZZ3, CCDC9B, CACUL1, HMGB2, ZBTB34, FLNB, MED13, KLHL28, RTN4, DUSP16, INO80D, ACTN1, ZFP36L2, KLHL15, FGF2, CLCN7, PHACTR2, TRAPPC8,
SAMD1, IFNLR1, NUP188, BUB1B, EIF2B1, RGS2, LPCAT3, CD82, NR1H2, ANKLE2, CHTF8, BTBD7, XPNPEP3, TRPV3, SYNRG, NCOR2, H3-3B, ASH1L, ACIN1, GNS, MBD4, SRF, NFIB, MON1B, PLEKHB2,
GART, RNF213, NIPBL, NCOA4, USP9X, QRSL1, ARPC5, SRGAP1, SESN1, SEPTIN8, RTN3, ZNF148, CUX1, GLG1, ZNF644, NFIA, FYTTD1, BMI1, IPO7, HNRNPA2B1, CD81, NR3C1, TRAM2, MICAL3, LRRN1,
ENSG00000284292, EIF3M, NBEAL2, MCM5, HSPA9, PABPC1, TAPBP, EXTL3, UTP20, HCN3, RBM15B, NBN, POMGNT2, CAVIN1, SPTLC1, TSC22D2, WWP2, PRDX1, ATXN2L, GJC1, RNF4, SEMA7A, SF3A3, KANSL1, WDR76,
CEMIP2, ZRANB2, PHLDA2, ZBTB7A, PFDN4, ERBIN, CCDC85C, NAA15, NSFL1C, RRAS, ZC3HAV1, PABIR2, NFYC, P4HA2, HERPUD1, BCL2, WAPL, FAAP20, MARCKSL1, HNRNPDL, FLII, PATL1, PDP1, SLC25A37, SIPA1L1,
ADO, RNF217, N4BP2L1, MAP1B, PLPP3, SMC3, KAT2B, COPB2, CCDC47, KRAS, PPP1CC, NAA35, BCL7A, CLASP1, KPNA1, VEZF1, SLC5A6, CSDE1, ZFP36, ZFAND1, RAP1GAP2, SCNN1A, RELCH, CDCA4, ATP6V0D1,
TOB1, EFNA3, ATXN7-1, YY1AP1, PTPRG, C2orf68, RIMKLA, TAF4, ACVR2B, ALKBH5, SLIRP, RNF145, RNF38, CSNK1A1, GNAS, ANKRD52, H4C13, LRRC59, RBP1, GNA13, FOSL2, SOX4, SMIM10L1, ADNP, STAU1,
EIF2S3, KLK3, PHLDA1, GRIA3, SLF2, ZNF223, MBLAC2, CREBRF, ANKHD1-EIF4EBP3, CSTF2T, FLNA, REV3L, MBNL1, MAPK1IP1L, HIPK1, MCM2, HIPK2, MTCH1, BRI3BP, PSMD11, EIF4G2, SEC23IP, TMPO, CALU, MLEC,
HEXIM1, EXT2, SCRIB, RUNX2, AUP1, DPP9, BRWD3, PSMA1, SLC35F5, SEC23A, EPHA2, DBF4, SMC1A, NUCLEOLIN, SRPRB, CHMP3, XIAP, COL11A2, DAB2IP, RAB25, MPZL1, PANK1, COP1, SOCS5, TBC1D20,
MBNL2, ZBTB7B, NCOA6, NXT2, NARS1, POLR2B, TEX261, NISCH, ELAVL1, STT3A, BCL2L12, REEP6, ZBTB20, PPP2R1A, CAMSAP2, YTHDF3, HAPSTR1, ARPP19, RPL26L1, TPD52, KLF4, TLN1, NR6A1, SRP14, BCL9L,
SPCS2, FANCD2, TMBIM1, TRAPPC4, SNX12, ACBD3, STXBP5, KLF11, GOLGA1, ORC5, VARS1, CAPZA1, GTF2E1, CKS2, DR1, B4GALNT4, KLF16, MGAT2, SOS1, HAS2, CHST15, NSD2, CBX3, KMT2B, RASSF8,
RIMOC1, CSNK2A1, SEC24C, MTPN, DCAF11, CNOT6, PLXNB2, TBC1D25, FAM76B, PPP3CA, PCMT1, LMTK2, CDK13, S1PR1, POLRMT, AGO2, KANK1, PPP4R3A, GPATCH8, APLP2, DDX6, RAB5B, TXNL1, COLGALT1, CYC1,
MRPL37, KMT2A, TSPYL1, SPEN, BCAR1, PDIA3, TIGAR, EEA1, HNRNPU, MISP, PDPK1, CCNB1, TMF1, STRN4, NFIX, RGS17, ETV5, RC3H2, UBAC2, AP4E1, KLF5, ADIPOR1, SACM1L, TAOK2, IDH2,
PPM1A, RSRC2, PXN, SYT1, MED21, TANC2, KMT2D, BAZ2A, MAGOH, FAM135A, FAM117A, ARF1, MAPK6, PDHB, CD151, LMNB1, STT3B, HAS3, ALG8, ETFA, ATR, C2orf42, BUD13, RAD21, ELOA,
MAST2, CLDN12, HS2ST1, SREK1IP1, ZNF107, FADS3, MAFG, TPX2, NBR1, AUTS2, LEMD3, MAP3K8, MDM2, CNOT6L, TBL1XR1, FMR1, UPF1, SASH3, FRS2, EHBP1, HNRNPH1, FBXL5, RNF111, HNRNPK, SERINC1,
AMIGO2, RHOA, SIMC1, OSGIN2, RSPRY1, CLUH, APP, GPRC5A, RNF121, PICALM, HYPK, NR4A2, ZC3H4, C6orf62, SNX17, PUM1, MBD2, LTN1, GPALPP1, CSNK1D, ZDHHC6, UBE2H, HBS1L

microRNA: hsa-miR-548k
